# positive regulation of CD8-positive, alpha-beta T cell proliferation

Organism: Mus musculus
Source: Gene Ontology annotations
Aspect: biological process
Evidence codes: IMP mutant phenotype; ISS sequence or structural similarity

Any process that activates or increases the frequency, rate or extent of CD8-positive, alpha-beta T cell proliferation.

Genes annotated directly (3):
- Cd244a (CD244 molecule A): involved in, IMP PMID:11739483
- Ptpn22 (protein tyrosine phosphatase, non-receptor type 22 (lymphoid)): involved in, IMP (happens during positive regulation of defense response to virus by host) PMID:23871208
- Xcl1 (chemokine (C motif) ligand 1): involved in, ISS

Identifier: GO:2000566
Parent terms: is a positive regulation of alpha-beta T cell proliferation; is a regulation of CD8-positive, alpha-beta T cell proliferation; is a positive regulation of CD8-positive, alpha-beta T cell activation
Regulates: positively regulates CD8-positive, alpha-beta T cell proliferation
